PIP(16:2(9Z,12Z)/16:0)
Homo sapiens, Harmonizome dataset HMDB Metabolites of Enzymes

Link: http://www.hmdb.ca/metabolites/HMDB09943
Set type: metabolite
Association: protein-metabolite associations by manual literature curation
Measurement: association by literature curation

Genes (80):
- PLCG2 (phospholipase C gamma 2)
- PIGQ (phosphatidylinositol glycan anchor biosynthesis class Q)
- PIGX (phosphatidylinositol glycan anchor biosynthesis class X)
- PISD (phosphatidylserine decarboxylase)
- PIGW (phosphatidylinositol glycan anchor biosynthesis class W)
- PLCXD3 (phosphatidylinositol specific phospholipase C X domain containing 3)
- PLTP (phospholipid transfer protein)
- PTEN (phosphatase and tensin homolog)
- ATP8A2 (ATPase phospholipid transporting 8A2)
- PLCZ1 (phospholipase C zeta 1)
- ATP8B1 (ATPase phospholipid transporting 8B1)
- CAVIN2 (caveolae associated protein 2)
- ATP8B2 (ATPase phospholipid transporting 8B2)
- ASAP1 (ArfGAP with SH3 domain, ankyrin repeat and PH domain 1)
- ATP11C (ATPase phospholipid transporting 11C (ATP11C blood group))
- PIP4P2 (phosphatidylinositol-4,5-bisphosphate 4-phosphatase 2)
- PTDSS2 (phosphatidylserine synthase 2)
- ATP8B3 (ATPase phospholipid transporting 8B3)
- PIGV (phosphatidylinositol glycan anchor biosynthesis class V)
- ATP10D (ATPase phospholipid transporting 10D (putative))
- PIGS (phosphatidylinositol glycan anchor biosynthesis class S)
- PLSCR5 (phospholipid scramblase family member 5)
- ATP11A (ATPase phospholipid transporting 11A)
- ACAP1 (ArfGAP with coiled-coil, ankyrin repeat and PH domains 1)
- PIGM (phosphatidylinositol glycan anchor biosynthesis class M)
- PIGA (phosphatidylinositol glycan anchor biosynthesis class A)
- PIGT (phosphatidylinositol glycan anchor biosynthesis class T)
- PLCH1 (phospholipase C eta 1)
- PITPNM3 (PITPNM family member 3)
- PIGG (phosphatidylinositol glycan anchor biosynthesis class G (EMM blood group))
- PLCD3 (phospholipase C delta 3)
- PLCXD2 (phosphatidylinositol specific phospholipase C X domain containing 2)
- PIGB (phosphatidylinositol glycan anchor biosynthesis class B)
- TPTE2 (transmembrane phosphoinositide 3-phosphatase and tensin homolog 2)
- PLCB1 (phospholipase C beta 1)
- ATP10B (ATPase phospholipid transporting 10B (putative))
- PLCD4 (phospholipase C delta 4)
- PIK3CB (phosphatidylinositol-4,5-bisphosphate 3-kinase catalytic subunit beta)
- PLEKHA8 (pleckstrin homology domain containing A8)
- PIGN (phosphatidylinositol glycan anchor biosynthesis class N)
- PLCB4 (phospholipase C beta 4)
- PIK3C3 (phosphatidylinositol 3-kinase catalytic subunit type 3)
- PIGC (phosphatidylinositol glycan anchor biosynthesis class C)
- PLSCR4 (phospholipid scramblase 4)
- PIGU (phosphatidylinositol glycan anchor biosynthesis class U)
- PITPNB (phosphatidylinositol transfer protein beta)
- PITPNM1 (phosphatidylinositol transfer protein membrane associated 1)
- PLSCR2 (phospholipid scramblase 2)
- PREX1 (phosphatidylinositol-3,4,5-trisphosphate dependent Rac exchange factor 1)
- PLCE1 (phospholipase C epsilon 1)
- ATP8A1 (ATPase phospholipid transporting 8A1)
- PIK3CD (phosphatidylinositol-4,5-bisphosphate 3-kinase catalytic subunit delta)
- PIGO (phosphatidylinositol glycan anchor biosynthesis class O)
- INPP5D (inositol polyphosphate-5-phosphatase D)
- PLCXD1 (phosphatidylinositol specific phospholipase C X domain containing 1)
- PITPNC1 (phosphatidylinositol transfer protein cytoplasmic 1)
- ATP11B (ATPase phospholipid transporting 11B (putative))
- ATP10A (ATPase phospholipid transporting 10A (putative))
- PIP4P1 (phosphatidylinositol-4,5-bisphosphate 4-phosphatase 1)
- PTDSS1 (phosphatidylserine synthase 1)
- PLA1A (phospholipase A1 member A)
- PIGL (phosphatidylinositol glycan anchor biosynthesis class L)
- PLCH2 (phospholipase C eta 2)
- PIK3CG (phosphatidylinositol-4,5-bisphosphate 3-kinase catalytic subunit gamma)
- PIGH (phosphatidylinositol glycan anchor biosynthesis class H)
- PIGY (phosphatidylinositol glycan anchor biosynthesis class Y)
- PLCD1 (phospholipase C delta 1)
- PITPNA (phosphatidylinositol transfer protein alpha)
- PIK3CA (phosphatidylinositol-4,5-bisphosphate 3-kinase catalytic subunit alpha)
- PLCB2 (phospholipase C beta 2)
- ATP9A (ATPase phospholipid transporting 9A)
- PITPNM2 (phosphatidylinositol transfer protein membrane associated 2)
- ATP8B4 (ATPase phospholipid transporting 8B4 (putative))
- PLSCR3 (phospholipid scramblase 3)
- PLSCR1 (phospholipid scramblase 1)
- PLCG1 (phospholipase C gamma 1)
- INPPL1 (inositol polyphosphate phosphatase like 1)
- PIGZ (phosphatidylinositol glycan anchor biosynthesis class Z (Gwada blood group))
- PLCB3 (phospholipase C beta 3)
- PIGF (phosphatidylinositol glycan anchor biosynthesis class F)
